TBC1D23 (Homo sapiens): relations recorded in MSigDB transcription factor motif sets

TBC1D23 has its expression controlled by ATF1; ATF6; E4F1.